positive regulation of norepinephrine secretion (GO:0010701)
Homo sapiens, miEAA, GO Annotations indirect mature

microRNAs (106):
- hsa-miR-4756-5p
- hsa-miR-128-1-5p
- hsa-miR-8485
- hsa-miR-548t-3p
- hsa-miR-147a
- hsa-miR-1250-3p
- hsa-miR-582-5p
- hsa-miR-20a-5p
- hsa-let-7g-3p
- hsa-miR-190a-3p
- hsa-miR-4510
- hsa-miR-129-1-3p
- hsa-let-7a-2-3p
- hsa-miR-512-3p
- hsa-miR-519b-3p
- hsa-miR-130b-3p
- hsa-miR-6804-5p
- hsa-miR-7-2-3p
- hsa-miR-548ap-3p
- hsa-miR-5589-3p
- hsa-miR-130a-3p
- hsa-miR-6883-5p
- hsa-miR-3666
- hsa-miR-3154
- hsa-miR-128-2-5p
- hsa-miR-6127
- hsa-miR-4696
- hsa-miR-6846-5p
- hsa-miR-93-5p
- hsa-miR-6848-5p
- hsa-miR-34a-5p
- hsa-miR-3153
- hsa-miR-329-3p
- hsa-miR-6133
- hsa-miR-6781-5p
- hsa-miR-6770-5p
- hsa-miR-6867-5p
- hsa-miR-1249-5p
- hsa-miR-106b-5p
- hsa-miR-548ah-5p
- hsa-miR-3609
- hsa-miR-6776-3p
- hsa-miR-17-5p
- hsa-miR-520f-3p
- hsa-miR-6871-5p
- hsa-miR-7160-3p
- hsa-miR-6733-5p
- hsa-miR-26b-5p
- hsa-miR-4739
- hsa-miR-6797-5p
- hsa-miR-570-3p
- hsa-miR-514a-3p
- hsa-miR-6130
- hsa-miR-3613-3p
- hsa-miR-526b-3p
- hsa-miR-3145-5p
- hsa-miR-153-5p
- hsa-miR-301a-3p
- hsa-miR-4697-5p
- hsa-miR-514b-3p
- hsa-miR-7850-5p
- hsa-miR-3919
- hsa-miR-5695
- hsa-miR-6832-3p
- hsa-miR-3117-5p
- hsa-miR-6785-5p
- hsa-miR-210-3p
- hsa-miR-301b-3p
- hsa-miR-454-3p
- hsa-miR-5011-5p
- hsa-miR-6818-5p
- hsa-miR-149-3p
- hsa-miR-302c-3p
- hsa-miR-574-5p
- hsa-miR-4488
- hsa-miR-1277-5p
- hsa-miR-362-3p
- hsa-miR-603
- hsa-miR-552-5p
- hsa-miR-1321
- hsa-miR-1305
- hsa-miR-548c-3p
- hsa-miR-4796-3p
- hsa-miR-6739-5p
- hsa-miR-7515
- hsa-miR-7-1-3p
- hsa-let-7i-3p
- hsa-miR-4668-5p
- hsa-miR-519a-3p
- hsa-miR-5580-3p
- hsa-miR-20b-5p
- hsa-miR-519c-3p
- hsa-miR-4728-5p
- hsa-miR-335-5p
- hsa-miR-129-2-3p
- hsa-miR-548aa
- hsa-miR-4295
- hsa-miR-4641
- hsa-miR-4473
- hsa-miR-106a-5p
- hsa-miR-3941
- hsa-miR-6505-5p
- hsa-miR-4639-5p
- hsa-miR-6129
- hsa-miR-519d-3p
- hsa-miR-1237-5p
